Organism: Homo sapiens
Source: Harmonizome dataset HMDB Metabolites of Enzymes
Set type: metabolite
Association: protein-metabolite associations by manual literature curation
Measurement: association by literature curation

Genes (34):
- APOA1 (apolipoprotein A1)
- APOA4 (apolipoprotein A4)
- APOA5 (apolipoprotein A5)
- APOB (apolipoprotein B)
- APOC3 (apolipoprotein C3)
- APOE (apolipoprotein E)
- CD36 (CD36 molecule (CD36 blood group))
- CEL (carboxyl ester lipase)
- CES1 (carboxylesterase 1)
- CETP (cholesteryl ester transfer protein)
- CPT1A (carnitine palmitoyltransferase 1A)
- CPT1B (carnitine palmitoyltransferase 1B)
- CPT2 (carnitine palmitoyltransferase 2)
- DGAT1 (diacylglycerol O-acyltransferase 1)
- DGAT2 (diacylglycerol O-acyltransferase 2)
- LIPA (lipase A, lysosomal acid type)
- LIPC (lipase C, hepatic type)
- LIPE (lipase E, hormone sensitive type)
- LIPF (lipase F, gastric type)
- LIPG (lipase G, endothelial type)
- LPL (lipoprotein lipase)
- MGLL (monoglyceride lipase)
- MOGAT1 (monoacylglycerol O-acyltransferase 1)
- MOGAT2 (monoacylglycerol O-acyltransferase 2)
- MOGAT3 (monoacylglycerol O-acyltransferase 3)
- MTTP (microsomal triglyceride transfer protein)
- P4HB (prolyl 4-hydroxylase subunit beta)
- PLB1 (phospholipase B1)
- PNLIP (pancreatic lipase)
- PNLIPRP1 (pancreatic lipase related protein 1)
- PNLIPRP2 (pancreatic lipase related protein 2 (gene/pseudogene))
- PNPLA3 (patatin like domain 3, 1-acylglycerol-3-phosphate O-acyltransferase)
- PNPLA4 (patatin like domain 4, phospholipase and triacylglycerol lipase)
- SLC27A1 (solute carrier family 27 member 1)

Gene list: TG(22:1(13Z)/22:1(13Z)/o-18:0)
Link: http://www.hmdb.ca/metabolites/HMDB51645
